GO term: positive regulation of tolerance induction to nonself antigen
Species: Rattus norvegicus
Database: Gene Ontology annotations
Description: Any process that activates or increases the frequency, rate, or extent of tolerance induction to nonself antigen.
Identifier: GO:0002657
Synonyms: up regulation of tolerance induction to nonself antigen; up-regulation of tolerance induction to nonself antigen; upregulation of tolerance induction to nonself antigen
Parent terms: is a positive regulation of tolerance induction dependent upon immune response; is a regulation of tolerance induction to nonself antigen
Regulates: positively regulates tolerance induction to nonself antigen
Aspect: biological process
Evidence codes: IMP mutant phenotype

Genes annotated directly (1):
- RT1-A1 (RT1 class Ia, locus A1): involved in, IMP PMID:16000395
